Organism: Sus scrofa
Source: Gene Ontology annotations
Aspect: biological process
Evidence codes: IBA biological aspect of ancestor; IEA electronic annotation; ISS sequence or structural similarity

Genes annotated directly (4):
- BECN1 (beclin 1): involved in, IEA; ISS
- PIK3C3 (phosphatidylinositol 3-kinase catalytic subunit type 3): involved in, IEA; ISS
- PLAA (phospholipase A2 activating protein): involved in, IBA; IEA
- VCP (valosin containing protein): involved in, IEA; ISS

Genes annotated directly: involved in, IBA (8):
EI24, RAB3GAP2, UVRAG, VPS13A, VPS13C, VPS13D, VTI1A, VTI1B

Genes annotated directly: involved in, IEA (18):
ATG14, ATG5, HDAC10, MAP1LC3C, PIK3R4, SNF8, SQSTM1, STAM, STAM2, TBC1D5, TECPR1, TMEM74, UBQLN1, UBXN6, ULK1, VPS25, VPS37B, YOD1

Further genes annotated to more specific terms (108):
A0A4X1VC33 A0A5G2QRP7 A0A8W4FLR3 ACBD5 AFG2B AMBRA1 AP4M1 ARHGAP26 ATG10 ATG101 ATG12 ATG13 ATG16L1 ATG16L2 ATG2A ATG2B ATG3 ATG4A ATG4B ATG4C ATG4D ATG7 ATG9A ATG9B ATM
ATP13A2 ATP2A2 ATP6V0A2 AUP1 BCAS3 BECN2 BNIP3 CALCOCO2 CHMP1A CHMP2A CHMP2B CHMP4A CHMP5 CHMP6 CLEC16A CLN3 DDRGK1 DNAJC16 EIF2S1 ELAPOR1 EMC6 EPG5 GAA GABARAPL2 HDAC6
IRGQ LAMP2 LGALS8 LOC100739365 LRBA MFN2 NIPSNAP1 NIPSNAP2 NIPSNAP3A OGT OPTN PACS2 PINK1 PIP4K2A PIP4K2B PJVK PLEKHM1 PRKN RAB1A RAB23 RAB33B RAB39A RAB43 RB1CC1 RETREG1
RETREG2 RETREG3 RIMOC1 RUBCNL RUFY4 SNAP29 SNX14 SNX30 SNX7 SPART STBD1 STING1 STX12 STX17 TCIRG1 TMEM41B TP53INP1 TP53INP2 TRAF6 TRIM32 UBQLN2 UFC1 UFL1 ULK2 ULK3
VAMP8 VPS16 VPS18 WDFY3 WDR45 WIPI1 WIPI2 YKT6

GO term: macroautophagy
The autophagic process that proceeds via the formation of an autophagosome.
Identifier: GO:0016236
Parent terms: is a autophagy
Child terms with annotated genes: mitophagy (42); pexophagy (11); ribophagy (1); aggrephagy (9); nucleophagy (19); reticulophagy (19); glycophagy (8); lipophagy (2); autophagosome-lysosome fusion (12); autophagosome-endosome fusion (1); autophagosome maturation (28); xenophagy (2); autophagosome organization (63)
